Organism: Homo sapiens
Source: Probes & Drugs

Targets (4):
- MC3R (melanocortin 3 receptor): biochemical pActivity 7.68
- MC5R (melanocortin 5 receptor): biochemical pActivity 5.08
- MC1R (melanocortin 1 receptor): biochemical pActivity 10.48
- MC4R (melanocortin 4 receptor): biochemical pActivity 6.19

Compound: ALPHA-MSH
